Organism: Xenopus laevis
Source: Alliance of Genome Resources disease annotations
Evidence codes: IEA electronic annotation

Associated genes (2):
- kif1a.L (kinesin family member 1A L homeolog): implicated via orthology, IEA based on KIF1A (Hsa)
- kif1a.S (kinesin family member 1A S homeolog): implicated via orthology, IEA based on KIF1A (Hsa)

Disease: hereditary sensory neuropathy type 2C
A hereditary sensory and autonomic neuropathy type 2 characterized by peripheral nerve degeneration and progressive distal sensory loss that has material basis in homozygous or compound heterozygous mutation in the KIF1A gene on chromosome 2q37.
Identifier: DOID:0070147
Synonyms: hereditary sensory and autonomic neuropathy type 2C; hereditary sensory and autonomic neuropathy type IIC; hereditary sensory neuropathy, type IIC; HSAN2C; HSN2C
Parent terms: is a hereditary sensory and autonomic neuropathy type 2
